Set: nucleotide catabolic process
Species: Homo sapiens
Database: Harmonizome dataset GO Biological Process Annotations 2023
Description: The chemical reactions and pathways resulting in the breakdown of nucleotides, any nucleoside that is esterified with (ortho)phosphate or an oligophosphate at any hydroxyl group on the glycose moiety; may be mono-, di- or triphosphate; this definition includes cyclic-nucleotides (nucleoside cyclic phosphates). (Gene Ontology, GO_0009166)
Link: http://amigo.geneontology.org/amigo/term/GO_0009166
Set type: biological process
Association: gene-biological process associations from curated gene annotations
Measurement: association by literature curation

Genes (7):
DERA DNPH1 NT5C1B NUDT15 NUDT3 SAMHD1 VCP
